Anourosorex yamashinai: curated Gene Ontology annotations
Source: UniProt-GOA
Evidence codes: ISS sequence or structural similarity

mitochondrial inner membrane (cellular component, GO:0005743)
- MT-CYB (Cytochrome b): located in, ISS
